Organism: Homo sapiens
Source: DisGeNET, curated associations
Class: Neoplastic Process

Associated genes (12):
- APC (APC regulator of Wnt signaling pathway): score 0.40; CTD; 6 papers
- CTNNB1 (catenin beta 1): score 0.40; CTD; 1 papers
- KCNQ1 (potassium voltage-gated channel subfamily Q member 1): score 0.31; CTD; 1 papers
- MUC2 (mucin 2, oligomeric mucus/gel-forming): score 0.31; CTD; 1 papers
- PRKCA (protein kinase C alpha): score 0.31; CTD; 1 papers
- BAX (BCL2 associated X, apoptosis regulator): score 0.30; CTD; 1 papers
- BCL2 (BCL2 apoptosis regulator): score 0.30; CTD; 1 papers
- CDKN1A (cyclin dependent kinase inhibitor 1A): score 0.30; CTD; 2 papers
- CDKN1B (cyclin dependent kinase inhibitor 1B): score 0.30; CTD; 1 papers
- PRKCD (protein kinase C delta): score 0.30; CTD; 1 papers
- XPA (XPA, DNA damage recognition and repair factor): score 0.30; CTD; 1 papers
- NR1H4 (nuclear receptor subfamily 1 group H member 4): score 0.30; CTD; 1 papers

Disease: Intestinal Neoplasms
UMLS: C0021841
